Organism: Pseudomonas aeruginosa PAO1
Source: Gene Ontology annotations
Aspect: molecular function
Evidence codes: IBA biological aspect of ancestor; IEA electronic annotation

Genes annotated directly (1):
- purM: enables, IEA; IBA

GO term: phosphoribosylformylglycinamidine cyclo-ligase activity
Catalysis of the reaction: 2-(formamido)-N(1)-(5-phospho-D-ribosyl)acetamidine + ATP = 5-amino-1-(5-phospho-D-ribosyl)imidazole + ADP + 2 H+ + phosphate.
Identifier: GO:0004641
Parent terms: is a cyclo-ligase activity
